GO term: glycine decarboxylation via glycine cleavage system
Species: Xenopus tropicalis
Database: Gene Ontology annotations
Description: The chemical reactions and pathways resulting in the breakdown of glycine by oxidative cleavage to carbon dioxide, ammonia, and a methylene group, mediated by enzymes of the glycine cleavage complex.
Identifier: GO:0019464
Parent terms: is a glycine catabolic process
Aspect: biological process
Evidence codes: IBA biological aspect of ancestor; IEA electronic annotation

Genes annotated directly (1):
- gcsh (glycine cleavage system protein H (aminomethyl carrier)): acts upstream of or within, IEA | involved in, IBA

Genes annotated directly: involved in, IBA (4):
amt, dmgdh, gldc, sardh
